microRNA: rno-miR-92a-1-5p
Species: Rattus norvegicus
Database: miRDB v6.0
Method: targets predicted by MirTarget, scored from 50 to 100; a score above 80 is most likely real

Predicted targets, score 80 to 90 (19):
Cxcl14, Dmbx1, Elmo2, Gata1, Gstt2, Hspb6, Insrr, Iqsec3, Kcnk10, Myl3, Pak5, Ppa1, Prph2, S100a9, Sema5a, Smtnl1, Sox13, Tob1, Tspan12

Predicted targets, score 90 to 100 (7):
Foxp4 Hdlbp Nfic Pbld1 Sf3a3 Six4 Srd5a2
